Disease: familial retinoblastoma
Species: Homo sapiens
Database: Alliance of Genome Resources disease annotations
Identifier: DOID:4648
Synonyms: familial retinoblastomas; hereditary retinoblastoma; hereditary retinoblastomas
Parent terms: is a retinoblastoma
Evidence codes: IAGP association of genotype and phenotype

Associated genes (1):
- RB1 (RB transcriptional corepressor 1): implicated, IAGP PMID:17096365
